cone photoreceptor disc membrane
Macaca mulatta, Gene Ontology annotations

Stack of disc membranes located inside a cone photoreceptor outer segment, and containing densely packed molecules of opsin photoreceptor proteins that traverse the lipid bilayer. Cone disc membranes arise as evaginations of the ciliary membrane during the development of the cone outer segment and remain contiguous with the ciliary membrane.

Identifier: GO:0120201
Parent terms: is a ciliary membrane; is a photoreceptor disc membrane
Aspect: cellular component
Evidence codes: IEA electronic annotation

Genes annotated directly (3):
- GNAT2 (G protein subunit alpha transducin 2): is active in, IEA
- PDE6H (phosphodiesterase 6H): located in, IEA
- PDE6C (phosphodiesterase 6C): located in, IEA
